# idarubicin

Organism: Homo sapiens
Source: Probes & Drugs

Targets (46):
- ADORA3 (adenosine A3 receptor): biochemical pActivity 4.7
- ADRA2B (adrenoceptor alpha 2B): biochemical pActivity 4.75
- ADRA2C (adrenoceptor alpha 2C): biochemical pActivity 5.0
- ALDH1A1 (aldehyde dehydrogenase 1 family member A1): biochemical pActivity 4.55
- APEX1 (apurinic/apyrimidinic endodeoxyribonuclease 1): biochemical pActivity 4.82
- AR (androgen receptor): biochemical pActivity 4.77
- BLM (BLM RecQ like helicase): biochemical pActivity 4.9
- CHRM1 (cholinergic receptor muscarinic 1): biochemical pActivity 4.64
- CHRM3 (cholinergic receptor muscarinic 3): biochemical pActivity 4.85
- DRD2 (dopamine receptor D2): biochemical pActivity 4.96
- DRD3 (dopamine receptor D3): biochemical pActivity 4.77
- ECE1 (endothelin converting enzyme 1): cellular pActivity 6.21
- GHSR (growth hormone secretagogue receptor): biochemical pActivity 5.11
- HRH1 (histamine receptor H1): biochemical pActivity 5.0
- HSF1 (heat shock transcription factor 1): cellular pActivity 5.52
- HTR2C (5-hydroxytryptamine receptor 2C): biochemical pActivity 5.03
- HTR3A (5-hydroxytryptamine receptor 3A): biochemical pActivity 4.89
- HTT (huntingtin): biochemical pActivity 6.2
- KCNH2 (potassium voltage-gated channel subfamily H member 2): biochemical pActivity 4.68
- KDM4E (lysine demethylase 4E): biochemical pActivity 4.85
- KMT2A (lysine methyltransferase 2A): biochemical pActivity 4.97
- LMNA (lamin A/C): biochemical pActivity 6.55
- MAPK1 (mitogen-activated protein kinase 1): biochemical pActivity 4.65
- MAPT (microtubule associated protein tau): biochemical pActivity 5.1
- MC3R (melanocortin 3 receptor): biochemical pActivity 4.75
- MEN1 (menin 1): biochemical pActivity 4.97
- MTOR (mechanistic target of rapamycin kinase): cellular pActivity 5.3
- MUS81 (MUS81 structure-specific endonuclease subunit): cellular pActivity 6.21
- NFO: biochemical pActivity 4.6
- NR3C1 (nuclear receptor subfamily 3 group C member 1): biochemical pActivity 6.96
- OPRD1 (opioid receptor delta 1): biochemical pActivity 4.72
- OPRK1 (opioid receptor kappa 1): biochemical pActivity 4.85
- PGR (progesterone receptor): biochemical pActivity 5.24
- PMP22 (peripheral myelin protein 22): biochemical pActivity 6.37
- POLB (DNA polymerase beta): biochemical pActivity 4.85
- RECQL (RecQ like helicase): biochemical pActivity 4.55
- RORC (RAR related orphan receptor C): biochemical pActivity 4.75
- SKA: biochemical pActivity 5.95
- SLC6A2 (solute carrier family 6 member 2): biochemical pActivity 5.06
- SLC6A3 (solute carrier family 6 member 3): biochemical pActivity 4.82
- SLC6A4 (solute carrier family 6 member 4): biochemical pActivity 5.14
- SOS1 (SOS Ras/Rac guanine nucleotide exchange factor 1): biochemical pActivity 5.16
- THRB (thyroid hormone receptor beta): biochemical pActivity 4.45
- TOP2A (DNA topoisomerase II alpha): inhibitor; biochemical pActivity 8.59; drug target
- TOP2B (DNA topoisomerase II beta): modulator
- USP2 (ubiquitin specific peptidase 2): biochemical pActivity 4.78
